Organism: Homo sapiens
Source: Enrichr library ARCHS4 Kinases Coexp
Set type: genes whose expression correlates most with the named gene across public RNA-seq samples
Resource: http://amp.pharm.mssm.edu/archs4

Genes (299):
ABCA7, ABCD1, ABHD17A, ABTB1, AC018755.18, ADAM8, ADGRE5, ADGRG3, AKNA, AKT1, ALOX5, ANAPC2, ANKRD13D, ANXA11, AP5B1, AP5Z1, APH1A, ARAP1, ARFGAP1, ARHGAP27, ARHGAP30, ARHGAP4, ARHGAP45, ARHGAP9, ARHGDIA,
ARHGEF1, ARHGEF18, ARHGEF2, ARRB2, ARSA, ATG16L2, ATG2A, ATP13A1, ATP2A3, ATXN7L3, BCL3, C19orf38, C5AR1, CAPN15, CCDC88B, CEACAM3, CEBPB, CFP, CIC, CLASRP, CLCN7, CORO1A, CORO1B, CORO7, COTL1,
CSF2RB, CSK, CSNK1G2, CTDSP1, CXCR1, CYBA, CYBC1, CYTH1, CYTH4, DBNL, DCAF15, DEF6, DENND4B, DGKQ, DGKZ, DHX34, DNM2, DOK3, DPEP2, DPP7, EFHD2, EGLN2, EHBP1L1, EHD1, ELL,
EML3, ENGASE, ERF, ESRRA, FAM53B, FBRS, FBXW5, FCGRT, FERMT3, FGD3, FGR, FKBP8, FLOT2, FMNL1, FPR1, FURIN, GAA, GAK, GMIP, GNAI2, GNB2, GPSM3, GRINA, GRK2, GRK6,
GRN, GSDMD, HCK, HCLS1, HDAC10, HDAC7, HGS, HK3, HLA-A, HLA-B, HLA-C, HLA-E, ICAM3, IL17RA, IMPDH1, INF2, INO80E, INPPL1, INTS1, ITGAX, ITGB2, ITPK1, KCNQ1, KDM6B, KLF13,
KLF16, LAPTM5, LASP1, LFNG, LGALS9, LILRB2, LILRB3, LIMD2, LITAF, LMF2, LRCH4, LRP10, LRRC25, LSP1, MAN2B1, MAP2K2, MAP3K3, MAPKAPK2, MARK2, MBD6, MBOAT7, MED15, MED25, MGAT1, MICAL1,
MINK1, MLLT6, MMP25, MOB3A, MOGS, MVP, MYD88, MYO1F, MYO9B, NADK, NBEAL2, NCF1, NCF1C, NCF2, NCF4, NDOR1, NFAM1, NFKB2, NOP53, NUCB1, OGFR, OSCAR, PACS1, PARP10, PARVG,
PBX2, PCNX3, PGAP6, PHC2, PIEZO1, PIK3CD, PIK3R5, PILRA, PITPNM1, PKN1, PLCB2, PLEKHO2, PNPLA6, PPM1F, PPM1M, PPP1R12C, PPP1R18, PPP1R9B, PPP6R1, PREX1, PRKCD, PRKD2, PRMT2IP, PSD4, PSTPIP1,
PTPN6, PXN, R3HDM4, RAB1B, RAB35, RAB43, RAB5C, RAPGEF1, RARA, RASGRP4, RELA, RELT, REXO1, RGL2, RGS14, RGS19, RHOG, RHOT2, RIN3, RNF166, RNPEPL1, RPS6KA1, RPS6KA4, RXRA, S1PR4,
SAP25, SART1, SBNO2, SCAF1, SDF4, SECTM1, SEPTIN9, SH3BP1, SH3BP2, SH3BP5L, SHKBP1, SIGLEC5, SIGLEC9, SIPA1, SIRPA, SLC12A7, SLC12A9, SLC16A3, SLC38A10, SMAP2, SNRNP70, SPI1, STAT6, STK11, STK40,
STXBP2, SUN2, TAOK2, TAP2, TBC1D10C, TCIRG1, TEPSIN, TFE3, TFEB, TGFB1, THEMIS2, TLN1, TMC6, TMEM127, TMEM259, TNFAIP2, TNFRSF10C, TNFRSF14, TNFRSF1A, TNFRSF1B, TNIP1, TNRC18, TRABD, TRAPPC14, TRIM25,
TSC22D4, TYK2, TYMP, TYROBP, ULK1, UNC13D, UNC93B1, UPF1, USF2, USP19, VASP, VSIR, WAS, WASH2P, WDR81, WDTC1, XPO6, YPEL3, ZDHHC18, ZNF316, ZNF710, ZNF787, ZNF865, ZYX

Set: MAP3K11 human kinase ARCHS4 coexpression
